Organism: Saccharomyces cerevisiae S288C
Source: Alliance of Genome Resources disease annotations
Evidence codes: IEA electronic annotation

Associated genes (4):
- GLE1 (nucleoporin GLE1): implicated via orthology, IEA based on GLE1 (Hsa)
- MYO1 (myosin 1): implicated via orthology, IEA based on MYH8 (Hsa)
- THO2 (Tho2p): implicated via orthology, IEA based on THOC2 (Hsa)
- VPS33 (tethering complex ATP-binding subunit VPS33): implicated via orthology, IEA based on VPS33B (Hsa)

Further genes annotated to more specific terms (8):
VPS1, SCY1, NUP82, RAD10, RAD3, MSS4, UBA1, TPM1

Disease: arthrogryposis multiplex congenita
A nervous system disease that is characterized by development of multiple joint contractures affecting two or more areas of the body prior to birth.
Identifier: DOID:0080954
Synonyms: amyoplasia congenita; arthrogryposes; Arthrogryposis; arthrogryposis multiplex congenita (AMC); Congenital Arthromyodysplasia; congenital arthromyodysplasias
Parent terms: is a autosomal recessive disease; is a muscular disease; is a physical disorder; is a arthropathy; is a Musculoskeletal Abnormalities
Child terms with annotated genes: distal arthrogryposis (3); ARC syndrome (1); lethal congenital contracture syndrome (3); cerebrooculofacioskeletal syndrome 2 (1); cerebrooculofacioskeletal syndrome 4 (1); arthrogryposis multiplex congenita-4 (1); fetal akinesia deformation sequence syndrome (1)
